Organism: Rattus norvegicus
Source: Gene Ontology annotations
Aspect: biological process
Evidence codes: IEP expression pattern

Genes annotated directly (3):
- Atf4 (activating transcription factor 4): involved in, IEP PMID:23934647
- Eif2ak3 (eukaryotic translation initiation factor 2 alpha kinase 3): involved in, IEP PMID:23934647
- Eif2s1 (eukaryotic translation initiation factor 2 subunit alpha): involved in, IEP PMID:23934647

GO term: response to manganese-induced endoplasmic reticulum stress
Any process that results in a change in state or activity of a cell (in terms of movement, secretion, enzyme production, gene expression, etc.) as a result of endoplasmic reticulum stress caused by a manganese stimulus.
Identifier: GO:1990737
Synonyms: manganese-induced ER stress response; response to manganese-induced ER stress; response to Mn-induced ER stress
Parent terms: is a response to endoplasmic reticulum stress; is a cellular response to chemical stress; is a cellular response to manganese ion
